# BL2386 (ERCC4)

Organism: Homo sapiens
Source: Harmonizome dataset NURSA Protein Complexes
Set type: protein complex
Association: protein-protein complex associations by identification of protein in complex recovered using IP-MS
Measurement: protein complex by immuno-precipitation followed by mass spectrometry

Genes (37):
ACTG1, ACTG2, CARS1, CCT2, DLAT, DLST, EEF1A1, EEF1A2, EEF1G, EIF3C, EIF4A2, FAM241A, FLNA, GAR1, GTF2I, HECTD3, HSPA5, HSPA6, HSPA8, KNL1, LMNA, MATR3, NIPBL, NUMA1, POLDIP3,
RBBP7, RPGRIP1L, RPL11, RPS3, SQSTM1, TOP2A, TUBA3E, TUBB, TUBB2A, TUBB4B, TUBB6, VIM
